Gene list: Proteins Involved in non-Alcoholic Fatty Liver Disease
Species: Homo sapiens
Database: Enrichr library Elsevier Pathway Collection
Set type: genes taking part in a curated pathway
Resource: http://www.transgene.ru/disease-pathways/

Genes (186):
MTOR, SRD5A1, TRPV1, IL1RN, ADIPOQ, GPBAR1, NUCB2, FASN, ABCA1, FGF21, KLF6, GCKR, IKBKG, TP53, JUND, SERPINE1, TSPO, HTR3A, IRS1, KRT18, TNF, PRKCD, LPIN1, CAV1, GHRL,
IL17A, AQP9, CYP4A22, LDLR, INSIG1, TMPRSS6, LCAT, RARRES2, FOXA1, CMA1, PPARG, TNFRSF11B, SLC2A1, IGF1, TGFB1, HAMP, AGER, REN, RBP4, PC, IL1A, RORA, NR1I2, ACLY, AHR,
PPARGC1B, CD36, IL18, AGT, NR1H3, STAT3, GH1, SLC2A2, PTEN, AKT1, PNPLA2, SLC27A5, SREBF1, DGAT1, ADIPOR2, IL6ST, ACSL3, CPS1, IL6R, FAS, ACE, ACE2, IKBKB, SREBF2, PNPLA3,
ABCG5, TSC2, HFE, GSK3B, TLR9, CYP4A11, AHSG, LEPR, NR1H4, GHR, GIP, UCP2, CXCL1, PPARGC1A, VEGFA, LEP, PLIN2, IL1B, ABCC2, PPARA, CCL2, IL10, CYP7A1, PTGS2, SCD,
HGF, PRKCE, AGTR1, PPARD, F2, ACAT2, DPP4, CPT1A, GCG, ACACA, LGALS3, SIRT1, FABP1, CD14, TLR2, MYD88, RGN, APOC3, APOE, NLRP6, SIRT3, TBP, RHOA, TNC, ESRRA,
FGL1, INS, DGAT2, SPP1, TLR10, ACSL1, NOS2, ALOX15, SLC13A5, IRS2, FGFR4, IL6, FOSL1, TLR8, m_Tlr11, FASLG, MLXIPL, SCARB1, FOXO1, SMARCA2, RETN, NLRP3, NFE2L2, TNFRSF13C, CCR2,
HSD11B1, CHIT1, APOA5, PRDX4, CRP, MAPK8, NFKB1, CYP2E1, SHC1, PAQR3, CXCL8, BGLAP, MTTP, HMOX1, PLA2G4A, PHB1, TLR4, NR0B2, CYP3A4, GSTP1, MSR1, PLIN3, TIMP3, NRF1, ELOVL6,
FABP4, MPO, APOA1, LPL, TNFRSF1A, GPT, CASP1, FOSL2, CNR1, SLC27A2, ICAM1
